type II interferon binding
Rattus norvegicus, Gene Ontology annotations

Binding to type II interferon, also known as interferon-gamma.

Identifier: GO:0019964
Synonyms: IFN-gamma binding; IFNG binding
Parent terms: is a interferon binding
Aspect: molecular function
Evidence codes: ISO sequence orthology; ISS sequence or structural similarity

Genes annotated directly (1):
- Klhl20 (kelch-like family member 20): enables, ISS; ISO
